# MAGED1

Organism: Homo sapiens
Source: miEAA, miRTarBase mature

microRNAs (4):
- hsa-miR-424-5p
- hsa-let-7g-3p
- hsa-miR-615-3p
- hsa-miR-760
